Organism: Homo sapiens
Source: ChEA3 tissue library, all tissues
Content: genes co-expressed with the factor in samples of this tissue

Co-expressed genes (300):
EPN3, HOXC13, XBP1, GRHL2, KLK2, AC099535.4, ESRP2, SPON2, AR, ACTG1P14, SPDEF, CTD-2313D3.1, SLC9A2, NKX3-1, RP11-40A7.2, CYB561, GATA3, MTCO1P42, NHSL3, NUMA1, ZNF217, CANT1, STARD10, HOXB13, ZBTB42,
CDH1, BCAM, LA16C-3G11.7, HID1, PCNX3, MARK2, TMPRSS2, SEC16A, ACP3, C9orf152, ACACA, CORO1B, SOWAHB, CLDN4, STEAP2, SLC45A3, FASN, SACK1H, CREB3L4, ACTBP2, SPTBN2, EEF1A2, ERGIC1, KRT8, RPS2P7,
SMARCD2, DOP1B, GREB1, FOLH1, LRATD2, TM7SF2, MYO5C, BCAS3, MLPH, AKT1, IQANK1, TDRD1, ERBB3, SRMS, CDC42BPG, TRIM37, C1orf116, MCCC2, ESR1, NETO1, ABHD2, ARFGEF3, CWH43, TFF1, SHROOM3,
ST14, KRT18, RHOB, TSKU, ALDH3B2, JPT2, RAB1B, PROM2, CASZ1, EIF4G1, SPTSSB, H2AJ, PTPRF, SPATA20, TRPM8, NHERF1, ATP2C2, PLXNB2, SIPA1L3, SLC44A4, SPINT1, BLTP2, HDLBP, CHD6, EHF,
ZNF664, CCDC85C, CERS2, CACNA1H, USP54, KLK4, PRUNE2, NCOA3, CACNG4, CLDN3, RAI1, SIM2, SYTL2, RAB25, PPM1D, GSE1, DAG1, AP1M2, TUBA8, SSH3, STC2, TRAF4, PSMD6, IRX5, GPR137,
SLC39A6, TJP3, TBC1D9B, CELSR1, KRT19, SH3GLB2, DEGS2, NCAM2, FLNB, BICDL2, ADCY6, CDS1, SYNGR2, FGFRL1, TRIB1, PPDPF, MYO6, TMC4, CAMSAP3, HSPB1, PRMT6, FKBP4, ANXA9, TTC6, ARHGAP35,
CNOT12, NHERF2, CENPB, WWC1, MSX2, PRRC2A, RPS6KB1, MAL2, ARHGEF16, CCDC78, PRSS22, HOXC11, TRPS1, TTC39A, CSDE1, CPT1A, TBC1D9, KRT80, CGN, GNB2, JUP, MAZ, PRAC1, RBBP8NL, PTPA,
ACSL3, RAD23B, SLC25A10, THEM6, ELF3, SLC39A7, CEP170B, MIA3, DDR1, REPIN1, LLGL2, SULF2, PLXNB3, ARHGAP39, TRPV6, PKP3, RP13-1032I1.10, ADAM15, CMTM4, PRLR, APPBP2, G6PD, IRF2BPL, SORD, CDC42BPB,
CLDN8, PLEKHS1, SCYL1, SLC2A4RG, TACSTD2, TBX3, GRINA, CLTC, ENTPD2, USP32, HIPK1, RGL2, SREBF1, PIEZO1, TUBB4B, TSPAN1, TRGV9, GTF3C1, P4HB, PRRC2B, BAMBI, VPS37C, TSPAN13, TMEM132A, BAIAP2L1,
CHRNA2, SAPCD2, SYT7, KCTD3, PCDHB8, SLC22A23, SELENBP1, PWWP2B, BCL9L, SLC26A1, CLUH, RHOD, BMP7, IGSF3, ANKRD52, TSPAN15, GCN1, AGR3, ELMO3, IRS1, DNAH5, CBX4, LRRC46, USP43, GALNT3,
GFRA1, STEAP1, FOXJ1, IL17RC, LRP5, ESRP1, CIMIP1, NWD1, PPP1R16A, IQCE, SLC29A2, EVPL, ZNF703, MYH14, FAM120A, COPG1, EPHX1, PRPF8, RSPH1, CCDC17, CAPN9, MSMB, MTCL2, DHCR7, ABCC11,
CLDN7, TEKT1, BAIAP2, GAS2L2, VWA1, CXCL17, RP11-5A19.5, CFAP45, WDR38, SPATA18, LSR, IRAK1, ATN1, PDIA4, ITPR3, CTNND1, FXYD3, EPS8L2, GOLM1, ABCC4, PPP1R3D, MUC1, MBTPS1, IRX3, ARF3

Transcription factor: FOXA1 (forkhead box A1)
